Therapeutic Target Database, clinical trial target

Drugs by highest clinical status
Phase 1: JSM 6427 (antagonist)
Discontinued in Phase 2: GW-559090 (antagonist)
Discontinued in Phase 1: TR-14531 (antagonist); ZD-7349 (antagonist); DW-908e (antagonist)
Investigative: C(-GRGDfL-) (inhibitor)

Function: It recognizes the sequence R-G-D in its ligands. ITGA5:ITGB1 binds to PLA2G2A via a site (site 2) which is distinct from the classical ligand-binding site (site 1) and this induces integrin conformational changes and enhanced ligand binding to site 1. ITGA5:ITGB1 acts as a receptor for fibrillin-1 (FBN1) and mediates R-G-D-dependent cell adhesion to FBN1. ITGA5:ITGB1 is a receptor for IL1B and binding is essential for IL1B signaling. Integrin alpha-5/beta-1 (ITGA5:ITGB1) is a receptor for fibronectin and fibrinogen.
Class: Integrin
Synonyms: VLA-5; Integrin alpha-F; Integrin alpha-5 light chain; Integrin alpha-5 heavy chain; Fibronectin receptor subunit alpha; FNRA; CD49e antigen; CD49e; CD49 antigen-like family member E
Gene: ITGA5
Target: Integrin alpha-5 (ITGA5)
